negative regulation of calcium ion transmembrane transport via high voltage-gated calcium channel
Gallus gallus, Gene Ontology annotations

Any process that stops, prevents or reduces the frequency, rate or extent of calcium ion transmembrane transport via high voltage-gated calcium channel.

Identifier: GO:1904878
Synonyms: down regulation of generation of L-type calcium current; down-regulation of generation of L-type calcium current; downregulation of generation of L-type calcium current
Parent terms: is a regulation of calcium ion transmembrane transport via high voltage-gated calcium channel; is a negative regulation of calcium ion transmembrane transport
Regulates: negatively regulates calcium ion transmembrane transport via high voltage-gated calcium channel
Aspect: biological process
Evidence codes: IEA electronic annotation

Genes annotated directly (1):
- SESTD1 (SEC14 and spectrin domain containing 1): involved in, IEA
